Equine herpesvirus type 1 (strain Kentucky A): curated Gene Ontology annotations
Source: UniProt-GOA
Evidence codes: IDA direct assay; IMP mutant phenotype; IPI physical interaction; ISS sequence or structural similarity

host cell nucleoplasm (cellular component, GO:0044095)
- IE (Major viral transcription factor): located in, IDA PMID:10627553

host cell nucleus (cellular component, GO:0042025)
- UL3 (mRNA export factor ICP27 homolog): located in, IDA PMID:15207618
- IR4 (Transcriptional regulator ICP22 homolog): located in, IDA PMID:10627553
- IE: located in, IDA PMID:11145900; located in, IDA PMID:12552007; located in, IDA PMID:10627553

virion membrane (cellular component, GO:0055036)
- gD (Envelope glycoprotein D): located in, ISS

DNA-templated viral transcription (biological process, GO:0039695)
- IE: involved in, ISS

positive regulation of gene expression (biological process, GO:0010628)
- IE: involved in, IMP PMID:12552007

positive regulation of viral transcription (biological process, GO:0050434)
- IE: involved in, IMP PMID:14644612

regulation of gene expression (biological process, GO:0010468)
- IR4: involved in, IMP (has input UniProtKB:P17473) PMID:11900834

DNA binding (molecular function, GO:0003677)
- IE: enables, IDA PMID:11145900

identical protein binding (molecular function, GO:0042802)
- IR4: enables, IPI with UniProtKB:P68337 PMID:10627553; enables, IPI with UniProtKB:P68337 PMID:11900834

protein binding (molecular function, GO:0005515)
- UL3: enables, IPI with UniProtKB:P20226 PMID:15207618
- IR4: enables, IPI with UniProtKB:P17473 PMID:11900834; enables, IPI with UniProtKB:P68337 PMID:10627553; enables, IPI with UniProtKB:P17473 PMID:10627553
- IE: enables, IPI with UniProtKB:Q00403 PMID:14644612; enables, IPI with UniProtKB:P20226 PMID:16641295; enables, IPI with UniProtKB:P35268 PMID:11145900
